# abnormal protein localization to cell division site

Organism: Schizosaccharomyces pombe
Source: PomBase single-locus phenotype annotations

A cell phenotype observed in the vegetative growth phase of the life cycle in which the localization of a protein to the site of cell division is abnormal.

Genes whose perturbation gives this phenotype (5):
- cdc15 (F-BAR domain protein Cdc15): cdc15-140 (unknown, Not assayed or wild type, microscopy) PMID:22891259
- chr4 (SEL1/TPR repeat protein1, 3-beta-glucan synthase regulatory factor Chf3/Chr4): cfh3+ (wild_type, Overexpression, microscopy) PMID:22905165
- pxl1 (paxillin-like protein Pxl1): pxl1-9A-(Cdk1-non-phosphorylatable) (amino_acid_mutation, Overexpression, microscopy) PMID:34133210
- rlc1 (myosin II regulatory light chain Rlc1): rlc1delta (deletion, microscopy) PMID:11069761
- sec3 (exocyst complex subunit Sec3): sec3-913 (amino_acid_mutation, Not assayed or wild type, microscopy) PMID:22891673

Further genes annotated to more specific terms (51):
- sbg1 (actinomyosin ring linker protein Sbg1)
- rng2 (IQ motif containing GTPase activating protein)
- rgf3 (RhoGEF for Rho1, Rgf3)
- gef1 (RhoGEF for Cdc42 (Gef1))
- ppb1 (calcium-dependent serine/threonine protein phosphatase calcineurin catalytic subunit Ppb1)
- cdc16 (two-component GAP Cdc16)
- cdc4 (myosin II light chain cdc4)
- orb6 (serine/threonine protein kinase Orb6)
- spn1 (septin Spn1)
- rga7 (Rho-type GTPase-activating protein Rga7)
- sid2 (serine/threonine protein kinase (NDR family) Sid2)
- ppk11 (PAK-like kinase Ppk11)
- cdc7 (serine/threonine protein kinase SIN pathway Cdc7)
- trs120 (TRAPP complex subunit Trs120)
- imp2 (F-BAR domain protein Imp2)
- myo2 (myosin II heavy chain myo2)
- blt1 (ubiquitin domain-like protein Blt1)
- bgs3 (cell wall 1,3-beta-glucan synthase catalytic subunit Bgs3)
- its3 (1-phosphatidylinositol-4-phosphate 5-kinase)
- ksg1 (serine/threonine protein kinase Ksg1)
- rng10 (protein Rng10)
- cnb1 (calcineurin regulatory subunit B)
- spn2 (septin spn2)
- dma1 (mitotic spindle checkpoint ubiquitin ligase Dma1)
- pos1 (protein Pos1)
- spn4 (septin Spn4)
- sid1 (PAK-like GC kinase Sid1)
- spa2 (GTPase-activating protein)
- cdc8 (tropomyosin)
- gef2 (RhoGEF Gef2)
- myo52 (myosin type V)
- ghs2 (glucosidase)
- smi1 (beta-glucan synthase adaptor protein Smi1)
- sec8 (exocyst complex subunit Exo4)
- nod1 (protein Nod1)
- shk1 (PAK-like kinase Shk1)
- etd1 (Spg1-binding protein Etd1)
- cdc11 (SIN component scaffold protein cdc11)
- mid1 (anillin-related medial ring protein Mid1)
- rga2 (putative Rho-type GTPase-activating protein Rga2)
- ync13 (Munc family exocytic/endocytic regulator Ync13)
- rgf1 (RhoGEF family guanine nucleotide exchange factor Rgf1)
- scd1 (RhoGEF Scd1)
- dss1 (proteasome regulatory particle lid subunit Dss1)
- cdc12 (cytokinetic formin Cdc12)
- sec1 (SNARE-binding protein Sec1)
- cdc3 (profilin)
- bgs1 (primary septum and spore wall linear 1,3-beta-glucan synthase catalytic subunit Bgs1)
- scd2 (Cdc42 GTPase complex scaffold subunit Scd2)
- art1 (arrestin-related substrate adaptor for RhoGEF, Art1)
- cdc42 (Rho family GTPase Cdc42)

Identifier: FYPO:0001401
Synonyms: abnormal protein localisation to cell division site; abnormal protein localization to cell division site during vegetative growth
Parent terms: is a abnormal protein localization during vegetative growth
Child terms with annotated genes: abolished protein localization to cell division site (24); increased duration of protein localization to cell division site (7); decreased duration of protein localization to cell division site (2); decreased protein localization to cell division site (31); delayed onset of protein localization to cell division site (9); increased protein localization to cell division site (5); decreased rate of protein localization from Golgi apparatus to cleavage furrow (1); increased protein localization to center of cell division site (4); premature protein localization to cell division site (4)
